Organism: Homo sapiens
Source: DGIdb

Targets (13):
- CBFB (core-binding factor subunit beta): DTC
- BAZ2B (bromodomain adjacent to zinc finger domain 2B): DTC
- HTT (huntingtin): DTC
- HSP90AA1 (heat shock protein 90 alpha family class A member 1): DTC
- NCOA3 (nuclear receptor coactivator 3): DTC
- ATAD5 (ATPase family AAA domain containing 5): DTC
- NCOA1 (nuclear receptor coactivator 1): DTC
- RUNX1 (RUNX family transcription factor 1): DTC
- NPSR1 (neuropeptide S receptor 1): DTC
- NFE2L2 (NFE2 like bZIP transcription factor 2): DTC
- TP53 (tumor protein p53): DTC
- GMNN (geminin DNA replication inhibitor): DTC
- KDM4A (lysine demethylase 4A): DTC

Compound: TCMDC-123764
